Organism: Homo sapiens
Source: MSigDB 2026.2.Hs, GO molecular function

Members (38):
- PTEN (phosphatase and tensin homolog)
- RING1 (ring finger protein 1)
- UBE2N (ubiquitin conjugating enzyme E2 N)
- BTRC (beta-transducin repeat containing E3 ubiquitin protein ligase)
- UBE2L3 (ubiquitin conjugating enzyme E2 L3)
- FBXO5 (F-box protein 5)
- LIMK1 (LIM domain kinase 1)
- TRIB1 (tribbles pseudokinase 1)
- RPS7 (ribosomal protein S7)
- CDKN1B (cyclin dependent kinase inhibitor 1B)
- ARHGAP5-AS1 (ARHGAP5 antisense RNA 1 (head to head))
- RPL23 (ribosomal protein L23)
- RPL11 (ribosomal protein L11)
- BMI1 (BMI1 proto-oncogene, polycomb ring finger)
- BAG5 (BAG cochaperone 5)
- RPS20 (ribosomal protein S20)
- CDC20B (cell division cycle 20B)
- PEX12 (peroxisomal biogenesis factor 12)
- HTRA2 (HtrA serine peptidase 2)
- FBXW7 (F-box and WD repeat domain containing 7)
- SKP1 (S-phase kinase associated protein 1)
- CD83 (CD83 molecule)
- OTUB1 (OTU deubiquitinase, ubiquitin aldehyde binding 1)
- FZR1 (fizzy and cell division cycle 20 related 1)
- PARK7 (Parkinsonism associated deglycase)
- ENTREP1 (endosomal transmembrane epsin interactor 1)
- RPL5 (ribosomal protein L5)
- CDKN2A (cyclin dependent kinase inhibitor 2A)
- CBX8 (chromobox 8)
- CDC20 (cell division cycle 20)
- FBXO43 (F-box protein 43)
- TRIB3 (tribbles pseudokinase 3)
- RPS15 (ribosomal protein S15)
- TRIB2 (tribbles pseudokinase 2)
- RPL37 (ribosomal protein L37)
- GLMN (glomulin)
- PIN1 (peptidylprolyl cis/trans isomerase, NIMA-interacting 1)
- RBCK1 (RANBP2-type and C3HC4-type zinc finger containing 1)

Gene set: GOMF_UBIQUITIN_PROTEIN_TRANSFERASE_REGULATOR_ACTIVITY
ubiquitin-protein transferase regulator activity
Exact source: GO:0055106
